Sucrase-Isomaltase Deficiency
Rattus norvegicus, PathWhiz, Enrichment Map gene sets

Identifier: PW121877
Note: members projected from human orthologs

Genes (3):
Gusb, Gpi, Ugt8
